Organism: Homo sapiens
Source: miEAA, GO Annotations indirect mature

microRNAs (25):
- hsa-miR-6840-3p
- hsa-miR-6893-5p
- hsa-miR-448
- hsa-miR-5700
- hsa-miR-190a-3p
- hsa-miR-4768-3p
- hsa-miR-582-5p
- hsa-miR-4728-3p
- hsa-miR-4537
- hsa-miR-6808-5p
- hsa-miR-1827
- hsa-miR-655-5p
- hsa-miR-302f
- hsa-miR-5694
- hsa-miR-4722-5p
- hsa-miR-3613-3p
- hsa-miR-943
- hsa-miR-1277-5p
- hsa-miR-665
- hsa-miR-940
- hsa-miR-219b-3p
- hsa-miR-5011-5p
- hsa-miR-139-3p
- hsa-miR-4252
- hsa-miR-101-3p

microRNA set: visceral motor neuron differentiation (GO:0021524)
